GO term: L-leucine catabolic process
Species: Gallus gallus
Database: Gene Ontology annotations
Description: The chemical reactions and pathways resulting in the breakdown of L-leucine.
Identifier: GO:0006552
Synonyms: L-leucine breakdown; L-leucine catabolism; L-leucine degradation
Parent terms: is a L-leucine metabolic process; is a branched-chain amino acid catabolic process; is a proteinogenic amino acid catabolic process
Aspect: biological process
Evidence codes: IBA biological aspect of ancestor; IEA electronic annotation

Genes annotated directly (4):
- HMGCL (3-hydroxymethyl-3-methylglutaryl-CoA lyase): involved in, IBA
- IVD (isovaleryl-CoA dehydrogenase): involved in, IBA; IEA
- MCCC2 (methylcrotonoyl-CoA carboxylase 2): involved in, IBA; IEA
- MCCC2L (methylcrotonoyl-Coenzyme A carboxylase 2-like): involved in, IBA

Genes annotated directly: involved in, IEA (5):
DBT BCAT1 MCCC1 AUH BCKDHB
